Organism: Homo sapiens
Source: ChEA3 tissue library, skin
Content: genes co-expressed with the factor in samples of this tissue

Co-expressed genes (300):
MAL2, GRHL2, PPP1R14C, ARHGEF35, CLINT1, BCL11B, PLEKHF2, MPP7, LRRC1, NMNAT3, PPP4R3A, GATM, RAB6A, PERP, OTUD1, TUFT1, PDCD4, STK24, FAM135A, FOXQ1, HIPK1, CDC50B, CD9, AADACL2, GRIP1,
P2RY1, RNF149, RAB14, NAB1, ZNF273, KIF21A, CLDN8, ITM2B, GPBP1L1, PLEKHA1, NDFIP2, ID4, PHYHIPL, BTC, TET3, RAB10, XK, GCH1, SLC28A3, ETV3, MAF, NIPAL1, SH3RF2, TSPAN13, SH3BP2,
YTHDC1, NECTIN4, SIAH1, PARD6G, GLTP, AFTPH, ABLIM1, RMND5A, RP11-569G9.7, CMIP, FBXW7, NMU, DOCK9, TMPRSS11GP, VPS36, PROM2, ANO1, AC025335.1, PCMTD1, CPEB2, NEBL, UNC5CL, MAFB, OTUD7A, LGALSL,
TPRG1, KLRF2, NAP1L2, RP11-35D5.4, CH507-9B2.9, LRATD1, AP1AR, HOMER2, LRIT2, GNAI1, BTBD16, RAB3D, HAL, CLEC2A, NPTN, CTNNBIP1, IQANK1, CD1A, CCDC152, GIPC2, CSTA, MYO6, NPY1R, CPEB3, CLCN3,
CLPX, MAP4K5, TANC1, AQP3, H3-3A, DLG5, RNF144B, ARAP2, TRA2A, PRRG4, BPIFC, IL33, SERPINB13, ENDOU, CLDND1, HOOK1, SLC19A2, TFAP2C, AXIN2, RAB1A, EPPK1, ELOVL7, ERN1, KLF11, MBOAT2,
GALNT1, LSM14A, MKRN1, ITPRID2, SLC49A4, JAG1, FZD6, FEM1B, KRT77, TPD52, ZC2HC1A, PPP1R2, CDX4, DLG2, KCNJ1, PANK1, MFSD6, SLC22A3, SLC22A5, TMEM168, SMIM13, NHLH2, KMT2E, CD1E, SH3D19,
WIF1, CNOT6, TUSC1, AUTS2, CYP4X1, ANKRD46, EGR3, AFF1, KLF3, BCL6, IFNLR1, TTC22, ZNRF2, FGFR2, LDLRAD3, SULT1E1, LCE5A, ZBTB43, HECA, MRFAP1L1, GATA3, CDC37L1, USP6, BCL11A, POLR2M,
RIOX2, OR7E28P, BMP7, GAN, RALA, XG, CCDC6, CLDN16, TRIT1, NCCRP1, ABI1, MBTD1, CA13, PCDHB4, PLA2G4D, PRRC1, C1orf210, MAST4, TMEM9B, SHTN1, TNFRSF19, C11orf71, KIF13A, ZFAND6, IL20RA,
ARGLU1, RAB11A, YTHDF1, HOPX, PCYT1A, ANKRD62P1, RERGL, DAPL1, RAB11FIP1, P2RY14, MYRFL, WNT16, ANGPTL5, SLAIN2, SPAG16, ZBTB18, MAP3K1, EMB, YTHDF2, CAPZA3, MPZL3, PIK3C2B, TNFRSF13C, CTD-2104P17.1, SPOPL,
MEAF6, REEP1, UBE2E2, OARD1, SLC15A1, KLF8, ZRANB2, TFAP2A, GLCCI1, PPM1B, LPAR5, YPEL2, RNF11, ATP1B1, SRSF2, H3-3B, TTC32, SS18L1, SMNDC1, LRRC8B, EGLN1, CMPK1, CLIP4, FOSL2, PAQR3,
UBE4B, CTD-2287O16.1, ADRB2, GJA1, C5orf46, RTN1, YTHDC2, RAD23B, MAT2B, IPMK, OCLN, IKZF5, SH3YL1, SDR16C5, TJP1, ZNF711, KLK1, N4BP2L1, ACADL, FAM153A, CNTNAP3B, HNRNPA1P33, CUL4A, MYLK4, LONRF1,
PPM1L, PTPN12, RORA, ZBTB6, SORD, PCF11, ERMP1, PREPL, SIK1, TIFA, ELMOD1, PI4K2B, NUDT4, TMED2, DSG1, RETREG1, MREG, MMD, L3MBTL4, PARD6B, NPNT, CDC42SE2, SGPP1, MTMR11, CLEC5A

Transcription factor: KLF5 (KLF transcription factor 5)
